Organism: Schizosaccharomyces pombe
Source: Gene Ontology annotations
Aspect: biological process
Evidence codes: IBA biological aspect of ancestor; IMP mutant phenotype

Genes annotated directly (1):
- srw1 (substrate-specific mitotic G1 APC coactivator Srw1/Ste9): involved in, IMP (happens during mitotic G1 phase; has input cdc13) PMID:10921876; IMP (happens during mitotic G1 phase; has input cig1) PMID:10921876; IMP (happens during mitotic G1 phase; has input cdc13) PMID:10921878; IBA

Genes annotated directly: involved in, IBA (4):
mfr1, slp1, fzr3, fzr2

GO term: positive regulation of anaphase-promoting complex-dependent catabolic process
Any process that activates or increases the frequency, rate or extent of anaphase-promoting complex-dependent catabolic process.
Identifier: GO:1905786
Parent terms: is a positive regulation of proteasomal ubiquitin-dependent protein catabolic process; is a regulation of anaphase-promoting complex-dependent catabolic process
Regulates: positively regulates anaphase-promoting complex-dependent catabolic process
